# PAX9 (paired box 9)

Organism: Homo sapiens
Source: ChEA3 tissue library, all tissues
Content: genes co-expressed with the factor in samples of this tissue

Co-expressed genes (300):
AC007875.2, PSMA6P4, ARSH, RP11-160N1.11, RP11-15E1.6, KRT8P8, SPATA31D4, HMGB1P25, OR2T3, SF3A3P2, SPAG11A, RP11-83M16.4, AC109815.2, LSM3P2, RP11-433O3.1, PANX3, ZNF702P, CCDC162P, LIPT2, FAM217A, RP11-747H12.7, CCDC144BP, STPG2, RP11-261B23.2, GOLGA2P5,
ENPP7P11, VPS26AP1, BRS3, RP11-757C15.4, SPINK13, OPRM1, AGMO, RP11-2H8.4, DNAH5, ABCA13, MROH3P, RD3L, DNAH3, DNAH12, SSX6P, DNAH9, CXCL17, CCDC144CP, IPO4, CCDC190, RP5-1115A15.2, WFDC2, SECISBP2, FAM216B, TSPAN1,
PLEKHS1, RP3-461F17.1, CIMIP1, SNTN, CFAP43, ADH7, LRRC46, CLXN, CTD-2033D24.2, CIBAR2, AMD1P2, CCDC17, CDHR3, TEKT1, UBXN10, PPL, PCF11, CCDC33, DNAH10, RP11-467J12.4, RSPH1, GAS2L2, ACER2, CD164L2, TUBA4B,
C1orf87, CCDC78, SPATA18, WDR38, RPL23P4, LDLRAD1, CFAP45, KRT8P2, FOXJ1, SAXO2, RP11-1094M14.8, CYP2F1, MYO1H, EIF5A2, BPIFB1, MS4A8, DTHD1, C11orf16, RP11-325O24.2, DNAJA4, ADGB, TPPP3, OR10R2, LDC1P, DNAI2,
CR392000.1, RP11-83M16.3, RP4-730K3.3, NWD1, SPRR3, PIWIL1, CDS1, DCDC2B, FHAD1, MUC4, NFYAP1, TMPRSS11E, LRRC71, CRNN, SERPINB3, DUOXA1, CYP4B1, CRACDL, RSPH4A, TACSTD2, LRRC10B, SLC44A4, AQP3, SPAG6, TUBB4B,
CTD-2552B11.3, AC068279.3, PLEKHG7, RP11-301G23.1, ATP2C2, LRRC23, CFAP100, CFAP157, ZMYND10, VWA3B, MUC21, ODAD1, CCDC146, TMEM190, RP11-574M7.2, CNIH3, APOBEC4, CTC-463N11.1, CFAP70, PAX1, MSMB, DRC3, KRT78, CNGA4, ALDH3B1,
CFAP65, SPEF1, PPP1R2P6, DNAI1, CAPSL, CALML3, CROCC2, CLIC6, RP4-597J3.1, ROPN1L, WFDC6, FAM204A, TRBV12-5, RPS7P6, ELF3, LRRC19, SCGB1A1, DNAAF3, MAB21L4, C11orf97, DNAH11, BAIAP2L1, CFAP52, DNAH2, SCGB3A1,
LOC102723475, DRC1, RP11-347C12.12, TEKT4, DIS3L2, ZBBX, KLK13, TMEM231, NOTO, CFAP44, ERICH3, FAM81B, MUC5AC, ALOX15, CFAP141, ANTXRLP1, BPIFA1, FAM25BP, TRBV11-1, POLR1HASP, YBX1P6, CFAP73, NHLRC4, SERPINB11, NHSL3,
CELSR1, CAPS, CFAP46, STOML3, DNAAF1, GRHL2, FRMPD2, CFAP57, MUC16, CACNG6, SLPI, RAB25, CFAP126, KRT13, MUC20, AQP5, DHRS9, MRTFA, ECT2L, DUOX1, ALDH3A1, TGM3, MUC7, FXYD3, SPAG17,
DNAH6, GSTA2, RP11-7F17.1, RIPK4, WNT9A, CIMAP3, TMPRSS11D, CAPN9, KRT4, SCNN1B, PRR29, RHCG, PAICSP3, HOATZ, ZBED3, ODAD2, HYDIN, CFAP90, CHGA, RP11-452K20.1, MUC22, TSPAN19, METTL16, MORN5, EHF,
AGBL2, CFAP91, CFAP184, CROCC, CHST9, LYPD2, PSG8, GBP6, CCDC187, C7orf57, SLC5A8, RP11-324H7.1, ANKFN1, FMO6P, NFATC3, TP73, NEK10, SCNN1A, ANKRD66, DNAH7, DZIP1L, CGB2, MUC15, CTC-535M15.1, MAPK15,
CTBP2P4, ARMC3, SPRR2A, DEPDC1B, UTP3, SRD5A2, CIMIP2B, DNAI7, C1orf116, KRT15, KLK12, BICDL2, PRSS22, SLC22A4, STS, PRR15, AGR3, BMS1P7, ZNF664, CFAP20DC, TKTL1, MAGEB1, GRHL3, IRF6, TJP3
